Transcription factor: ESRRA (estrogen related receptor alpha)
Organism: Homo sapiens
Source: TFLink, small- and large-scale evidence (part 1 of 3)

Targets (10358):
A2M A2ML1 AAAS AACS AAGAB AAMDC AAMP AANAT AAR2 AARS1 AARS2 AARSD1 AASDH AATF ABCA2 ABCA3 ABCA5 ABCA7 ABCB10 ABCB4 ABCB6 ABCB7 ABCB8 ABCB9 ABCC11
ABCC2 ABCC3 ABCC4 ABCC5 ABCC8 ABCD3 ABCD4 ABCF1 ABCF2 ABCF3 ABCG1 ABHD11 ABHD12 ABHD13 ABHD14A ABHD14A-ACY1 ABHD14B ABHD16A ABHD17B ABHD17C ABHD18 ABHD2 ABHD3 ABHD8 ABI2
ABI3BP ABITRAM ABL1 ABL2 ABLIM1 ABR ABRACL ABRAXAS2 ABT1 ABTB2 ABTB3 ACAA1 ACAA2 ACACA ACACB ACAD10 ACAD11 ACAD8 ACAD9 ACADM ACADS ACADSB ACADVL ACAP2 ACAP3
ACAT1 ACBD3 ACBD4 ACBD5 ACBD6 ACBD7 ACCS ACD ACE2 ACER3 ACHE ACIN1 ACKR2 ACLY ACO2 ACOT13 ACOT7 ACOT8 ACOX1 ACOX2 ACOX3 ACP1 ACP2 ACP3 ACP5
ACSF2 ACSF3 ACSL1 ACSL3 ACSL4 ACSL6 ACSM1 ACSM3 ACSM4 ACSS1 ACSS2 ACSS3 ACTB ACTG1 ACTMAP ACTN3 ACTN4 ACTR10 ACTR1B ACTR2 ACTR3 ACTR3B ACTR3C ACTR5 ACTR6
ACTR8 ACTRT3 ACVR1 ACVR1B ACVR2B ACVRL1 ACY1 ACY3 ACYP1 ACYP2 ADAM11 ADAM15 ADAM17 ADAM19 ADAM8 ADAM9 ADAMTS10 ADAMTS13 ADAMTS14 ADAMTS3 ADAMTS7 ADAMTS9 ADAMTSL4 ADAMTSL5 ADAP1
ADAP2 ADAR ADARB1 ADAT2 ADAT3 ADCK1 ADCK2 ADCK5 ADCY5 ADCY7 ADCY9 ADCYAP1 ADD1 ADGRA3 ADGRB1 ADGRB2 ADGRD1 ADGRD2 ADGRE3 ADGRF3 ADGRF5 ADGRG1 ADGRG3 ADGRV1 ADH7
ADHFE1 ADI1 ADIPOQ ADIPOR1 ADIPOR2 ADIRF ADISSP ADK ADM ADNP ADO ADORA1 ADORA2A ADPGK ADPRHL1 ADPRM ADPRS ADRA1D ADRM1 ADSL ADSS1 ADTRP AEN AFAP1 AFAP1L1
AFAP1L2 AFDN AFF1 AFF4 AFG1L AFG2A AFG2B AFG3L2 AFMID AFTPH AGA AGAP1 AGAP3 AGAP6 AGBL3 AGBL5 AGFG1 AGK AGL AGMAT AGO1 AGO3 AGO4 AGPAT1 AGPAT2
AGPAT3 AGPAT5 AGPS AGT AGTPBP1 AGTR1 AGTRAP AGXT AGXT2 AHCTF1 AHCY AHCYL1 AHCYL2 AHI1 AHNAK AHR AHRR AHSA1 AHSA2P AIFM1 AIFM2 AIFM3 AIG1 AIMP1 AIMP2
AIRIM AJUBA AK1 AK2 AK3 AK4 AK5 AK9 AKAP1 AKAP10 AKAP13 AKAP17A AKAP19 AKAP3 AKAP8 AKAP8L AKAP9 AKIRIN1 AKIRIN2 AKR1A1 AKR1B15 AKR7A2 AKT2 AKTIP ALAD
ALAS1 ALCAM ALDH18A1 ALDH1A2 ALDH1A3 ALDH1B1 ALDH1L1 ALDH2 ALDH3A2 ALDH3B1 ALDH3B2 ALDH4A1 ALDH5A1 ALDOA ALDOC ALG1 ALG10 ALG10B ALG11 ALG12 ALG14 ALG2 ALG3 ALG5 ALG6
ALG8 ALKBH1 ALKBH2 ALKBH3 ALKBH4 ALKBH7 ALKBH8 ALLC ALOX12B ALOX5 ALOX5AP ALOXE3 ALPL ALPP ALS2 ALS2CL ALYREF AMACR AMBP AMBRA1 AMDHD2 AMER1 AMHR2 AMMECR1L AMN
AMN1 AMOTL1 AMOTL2 AMPD3 AMT AMZ1 AMZ2 ANAPC11 ANAPC13 ANAPC15 ANAPC16 ANAPC2 ANAPC5 ANG ANGEL1 ANGEL2 ANGPTL1 ANGPTL4 ANK1 ANK3 ANKEF1 ANKFN1 ANKFY1 ANKHD1 ANKHD1-EIF4EBP3
ANKIB1 ANKLE2 ANKMY2 ANKRA2 ANKRD1 ANKRD10 ANKRD11 ANKRD12 ANKRD13A ANKRD13B ANKRD13C ANKRD13C-DT ANKRD13D ANKRD16 ANKRD17 ANKRD2 ANKRD22 ANKRD23 ANKRD24 ANKRD26 ANKRD28 ANKRD31 ANKRD36 ANKRD37 ANKRD39
ANKRD40 ANKRD42 ANKRD46 ANKRD50 ANKRD52 ANKRD53 ANKRD54 ANKRD6 ANKRD63 ANKRD9 ANKS1A ANKS3 ANKS6 ANKZF1 ANLN ANO1 ANO10 ANO5 ANO6 ANO8 ANP32A ANP32E ANTKMT ANTXR1 ANTXR2
ANTXRL ANXA1 ANXA11 ANXA2R ANXA4 ANXA5 ANXA6 ANXA7 ANXA9 AOC1 AOPEP AOX1 AP1AR AP1B1 AP1G1 AP1G2 AP1M1 AP1S1 AP1S2 AP2A1 AP2A2 AP2B1 AP2M1 AP2S1 AP3B1
AP3B2 AP3M1 AP3M2 AP3S2 AP4B1 AP4E1 AP4M1 AP5B1 AP5M1 AP5S1 AP5Z1 APAF1 APBA2 APBA3 APBB1 APBB2 APBB3 APC2 APCDD1L APEH APELA APEX1 APH1A API5 APIP
APLP2 APMAP APOA2 APOA5 APOBEC1 APOBEC3B APOBEC3C APOBEC3D APOBEC3H APOBR APOC2 APOC3 APOC4 APOE APOL2 APOL4 APOLD1 APOM APOO APOOL APP APPBP2 APPL1 APRT APTX
AQP1 AQP11 AQP3 AQP5 AQP6 AQP7 AQR ARAF ARAP1 ARAP3 ARB2A AREL1 ARF1 ARF3 ARF5 ARF6 ARFGAP1 ARFGAP2 ARFGEF2 ARFIP1 ARFIP2 ARFRP1 ARG2 ARGLU1 ARHGAP1
ARHGAP11B ARHGAP12 ARHGAP21 ARHGAP22 ARHGAP23 ARHGAP24 ARHGAP26 ARHGAP28 ARHGAP29 ARHGAP32 ARHGAP33 ARHGAP4 ARHGAP40 ARHGAP45 ARHGAP5 ARHGDIA ARHGDIB ARHGEF1 ARHGEF10 ARHGEF11 ARHGEF12 ARHGEF16 ARHGEF17 ARHGEF2 ARHGEF3
ARHGEF37 ARHGEF38 ARHGEF4 ARHGEF5 ARHGEF6 ARHGEF7 ARID1A ARID1B ARID2 ARID3A ARID4B ARID5A ARID5B ARIH1 ARIH2 ARK2N ARL1 ARL14 ARL14EP ARL16 ARL2 ARL2-SNX15 ARL2BP ARL4A ARL4D
ARL5A ARL5B ARL5C ARL6 ARL6IP1 ARL6IP5 ARL6IP6 ARL8A ARL8B ARLN ARMC1 ARMC10 ARMC5 ARMC6 ARMC7 ARMC8 ARMH1 ARMH2 ARMH3 ARMH4 ARNT ARNT2 ARPC1A ARPC1B ARPC2
ARPC3 ARPC4 ARPC4-TTLL3 ARPC5 ARPC5L ARPP19 ARRB1 ARRB2 ARRDC2 ARRDC3 ARSD ARSG ARSH ARSJ ARSK ART5 ARV1 ARVCF ASAP2 ASAP3 ASB1 ASB13 ASB3 ASB6 ASB7
ASCC1 ASCC2 ASCC3 ASCL4 ASF1A ASF1B ASH1L ASIC1 ASIC4 ASL ASNS ASPH ASPHD2 ASPSCR1 ASRGL1 ASS1 ASTN2 ASXL1 ASXL2 ATAD1 ATAD2 ATAD2B ATAD3A ATAD3B ATAD5
ATAT1 ATE1 ATF1 ATF2 ATF3 ATF4 ATF5 ATF6 ATF7 ATF7-NPFF ATF7IP ATF7IP2 ATG10 ATG101 ATG14 ATG16L1 ATG16L2 ATG2A ATG3 ATG4A ATG4B ATG4C ATG4D ATG5 ATG7
ATG9A ATG9B ATL1 ATL2 ATL3 ATM ATMIN ATN1 ATOH8 ATOSA ATP10D ATP13A1 ATP13A2 ATP13A3 ATP13A4 ATP13A5 ATP1A1 ATP1A3 ATP1B1 ATP1B3 ATP2A2 ATP2A3 ATP2B1 ATP2B4 ATP2C1
ATP2C2 ATP4B ATP5F1A ATP5F1B ATP5F1C ATP5F1D ATP5F1E ATP5F1EP2 ATP5IF1 ATP5MC1 ATP5MC2 ATP5MC3 ATP5ME ATP5MF ATP5MF-PTCD1 ATP5MG ATP5MJ ATP5MK ATP5PB ATP5PD ATP5PF ATP5PO ATP6AP1 ATP6AP1L ATP6AP2
ATP6V0A1 ATP6V0A2 ATP6V0A4 ATP6V0B ATP6V0C ATP6V0D1 ATP6V0E1 ATP6V0E2 ATP6V1A ATP6V1B2 ATP6V1C1 ATP6V1C2 ATP6V1D ATP6V1E1 ATP6V1E2 ATP6V1F ATP6V1G1 ATP6V1G2 ATP6V1G2-DDX39B ATP8A2 ATP8B1 ATP8B2 ATP8B3 ATP8B4 ATP9A
ATP9B ATPAF1 ATPAF2 ATPSCKMT ATR ATRAID ATRIP ATRN ATXN1 ATXN10 ATXN1L ATXN2 ATXN2L ATXN3 ATXN3L ATXN7 ATXN7L2 ATXN7L3 ATXN7L3B AUH AUNIP AUP1 AURKA AURKAIP1 AURKB
AURKC AUTS2 AVIL AVL9 AVPI1 AXDND1 AXIN1 AXIN2 AZI2 AZIN1 AZIN2 AZU1 B3GALNT1 B3GALNT2 B3GALT4 B3GALT6 B3GAT3 B3GLCT B3GNT2 B3GNT3 B4GALNT1 B4GALT1 B4GALT2 B4GALT3 B4GALT5
B4GALT7 B4GAT1 B9D1 B9D2 BABAM2 BACE1 BACE2 BACH1 BACH2 BAD BAG1 BAG3 BAG4 BAG5 BAG6 BAHCC1 BAHD1 BAIAP2 BAIAP2L1 BAK1 BAMBI BANF1 BANP BAP1 BAP18
BARHL1 BATF BATF2 BAX BAZ1A BAZ1B BAZ2A BBC3 BBIP1 BBLN BBOF1 BBOX1 BBS1 BBS10 BBS2 BBS4 BBS5 BCAM BCAN BCAP29 BCAP31 BCAR1 BCAR3 BCAS1 BCAS2
BCAS3 BCAS4 BCAT2 BCCIP BCDIN3D BCKDHA BCKDK BCL10 BCL2A1 BCL2L1 BCL2L11 BCL2L12 BCL2L13 BCL2L2 BCL3 BCL6B BCL7B BCL7C BCL9 BCL9L BCLAF1 BCOR BCR BDH2 BDKRB1
BDKRB2 BDP1 BECN1 BEND3 BEND6 BEST1 BEST3 BET1L BFAR BFSP1 BFSP2 BHLHE40 BICD1 BICD2 BICDL1 BICRA BICRAL BIN1 BIRC2 BIRC3 BIRC5 BIRC6 BIRC7 BIVM BIVM-ERCC5
BKGD BLACE BLCAP BLM BLMH BLNK BLOC1S1 BLOC1S2 BLOC1S3 BLOC1S4 BLOC1S5 BLOC1S5-TXNDC5 BLOC1S6 BLTP2 BLTP3A BLVRA BLVRB BLZF1 BMAL1 BMAL2 BMF BMI1 BMP1 BMP2K BMP7
BMP8A BMPR1A BMPR1B BMPR2 BMS1 BNIP1 BNIP2 BNIP3 BNIP3L BOD1 BOD1L1 BOLA1 BOLA3 BOP1 BORCS5 BORCS7 BORCS7-ASMT BORCS8 BPGM BPHL BPI BPIFB2 BPIFB4 BPNT1 BPTF
BRAF BRAP BRAT1 BRCA1 BRCC3 BRD2 BRD3 BRD3OS BRD8 BRD9 BRF2 BRI3 BRI3BP BRICD5 BRINP2 BRINP3 BRIP1 BRIX1 BRME1 BRMS1 BRMS1L BROX BRPF1 BRPF3 BRSK1
BRSK2 BRWD1 BSCL2 BSDC1 BSG BSN BSND BST2 BTAF1 BTBD1 BTBD10 BTBD18 BTBD19 BTBD2 BTBD3 BTBD8 BTBD9 BTC BTF3 BTF3L4 BTG1 BTG2 BTK BTN2A2 BTNL9
BTRC BUB1 BUB1B BUB3 BUD13 BUD23 BUD31 BYSL BZW1 BZW2 C10orf143 C10orf71 C11orf21 C11orf24 C11orf65 C11orf68 C11orf71 C11orf86 C11orf91 C11orf98 C12orf43 C12orf60 C12orf76 C14orf119 C14orf93
C15orf40 C15orf61 C15orf62 C16orf46 C16orf86 C16orf95 C17orf113 C17orf58 C17orf75 C18orf21 C18orf32 C18orf54 C19orf12 C19orf25 C19orf33 C19orf38 C19orf44 C19orf47 C19orf48P C19orf53 C19orf67 C1D C1GALT1 C1orf105 C1orf116
C1orf122 C1orf159 C1orf174 C1orf21 C1orf210 C1orf232 C1orf35 C1orf50 C1orf52 C1orf53 C1orf74 C1QBP C1QL2 C1QTNF6 C1QTNF9 C1RL C20orf141 C21orf58 C21orf91 C22orf46P C2CD2 C2CD2L C2CD3 C2CD4A C2CD5
C2orf15 C2orf42 C2orf68 C2orf69 C2orf76 C2orf81 C2orf92 C3AR1 C3orf18 C3orf38 C3orf52 C3orf70 C3orf80 C3orf85 C3orf86P C4BPB C4orf33 C4orf36 C4orf46 C4orf51 C4orf54 C5AR1 C5AR2 C5orf15 C5orf22
C5orf24 C5orf34 C5orf63 C6 C6orf120 C6orf132 C6orf136 C6orf141 C6orf47 C6orf52 C6orf62 C6orf89 C7orf25 C7orf57 C8G C8orf44 C8orf58 C8orf76 C8orf82 C8orf88 C9 C9orf152 C9orf40 C9orf43 C9orf72
C9orf78 C9orf85 CA11 CA12 CA14 CA2 CA4 CA6 CA8 CA9 CAAP1 CAB39 CAB39L CABIN1 CABLES1 CABLES2 CACFD1 CACNA1A CACNA1C CACNA1D CACNA1F CACNA1G CACNA1S CACNB1 CACNB2
CACNB4 CACNG4 CACTIN CACYBP CADM4 CAGE1 CALB2 CALCR CALM1 CALM2 CALM3 CALML3 CALML5 CALN1 CALR CALR3 CALU CAMK2D CAMK2G CAMK2N1 CAMK4 CAMKK1 CAMKK2 CAMKMT CAMLG
CAMP CAMSAP1 CAMSAP2 CAMTA1 CAMTA2 CAND1 CAND2 CANT1 CANX CAP1 CAP2 CAPG CAPN1 CAPN11 CAPN13 CAPN15 CAPN2 CAPN5 CAPN7 CAPN8 CAPNS1 CAPRIN1 CAPRIN2 CAPS2 CAPZA1
CAPZA2 CAPZB CARD10 CARD14 CARD19 CARD9 CARF CARHSP1 CARINH CARMIL1 CARNMT1 CARNS1 CARS1 CARS2 CASC3 CASD1 CASK CASKIN1 CASKIN2 CASP14 CASP3 CASP4 CASP7 CASP8 CASP9
CASS4 CASTOR1 CASTOR3P CASZ1 CAT CATIP CATSPER1 CATSPER4 CATSPERD CATSPERG CAVIN2 CBFA2T2 CBFA2T3 CBFB CBLB CBLC CBLL1 CBLN1 CBLN3 CBR1 CBR4 CBX1 CBX2 CBX3 CBX4
CBX5 CBX8 CC2D1A CC2D1B CC2D2A CCAR1 CCAR2 CCDC102B CCDC106 CCDC107 CCDC110 CCDC116 CCDC12 CCDC121 CCDC122 CCDC124 CCDC125 CCDC126 CCDC127 CCDC134 CCDC138 CCDC142 CCDC146 CCDC148 CCDC15
CCDC157 CCDC159 CCDC160 CCDC163 CCDC167 CCDC169 CCDC174 CCDC183 CCDC184 CCDC186 CCDC187 CCDC192 CCDC194 CCDC22 CCDC24 CCDC28B CCDC30 CCDC33 CCDC38 CCDC40 CCDC43 CCDC47 CCDC57 CCDC59 CCDC6
CCDC61 CCDC66 CCDC68 CCDC69 CCDC7 CCDC71 CCDC71L CCDC74B CCDC77 CCDC78 CCDC8 CCDC80 CCDC82 CCDC83 CCDC85A CCDC85B CCDC85C CCDC86 CCDC87 CCDC88A CCDC88B CCDC88C CCDC9 CCDC90B CCDC92
CCDC93 CCDC97 CCDC9B CCHCR1 CCL1 CCL24 CCL25 CCL26 CCM2 CCM2L CCN1 CCN2 CCN3 CCN5 CCNA2 CCNB1 CCNB1IP1 CCNC CCND1 CCND2 CCND3 CCNE1 CCNE2 CCNF CCNG1
CCNG2 CCNI CCNJL CCNK CCNL1 CCNL2 CCNP CCNT1 CCNT2 CCP110 CCPG1 CCR3 CCR5 CCR9 CCRL2 CCS CCSAP CCSER1 CCSER2 CCT2 CCT3 CCT4 CCT5 CCT6A CCT7
CCT8 CCZ1 CCZ1B CD109 CD151 CD164 CD209 CD22 CD24 CD274 CD276 CD2AP CD2BP2 CD320 CD34 CD37 CD46 CD47 CD52 CD55 CD59 CD6 CD63 CD68 CD70
CD72 CD79B CD83 CD8A CD93 CD99L2 CDA CDADC1 CDAN1 CDC123 CDC14A CDC14B CDC16 CDC20 CDC25A CDC25B CDC25C CDC26 CDC34 CDC37L1 CDC40 CDC42 CDC42BPA CDC42BPG CDC42EP1
CDC42EP3 CDC42EP4 CDC42SE1 CDC45 CDC50A CDC50B CDC5L CDC7 CDC73 CDCA2 CDCA3 CDCA4 CDCA5 CDCA7 CDCA7L CDCA8 CDH13 CDH15 CDH23 CDH24 CDH26 CDH3 CDH5 CDH7 CDHR1
CDHR2 CDHR3 CDIN1 CDIP1 CDIPT CDK1 CDK11A CDK11B CDK12 CDK13 CDK16 CDK18 CDK19 CDK2AP2 CDK4 CDK5 CDK5R1 CDK5RAP1 CDK5RAP2 CDK5RAP3 CDK6 CDK7 CDK8 CDK9 CDKL1
CDKL3 CDKL5 CDKN2A CDKN2AIP CDKN2B CDKN2C CDKN2D CDNF CDR2 CDS1 CDS2 CDT1 CDV3 CDYL CDYL2 CEACAM16 CEACAM21 CEACAM5 CEACAM6 CEACAM7 CEBPA CEBPB CEBPE CEBPG CEBPZ
CEBPZOS CELF1 CELSR1 CELSR3 CEMIP CEMP1 CENATAC CEND1 CENPA CENPB CENPBD1P CENPC CENPF CENPH CENPI CENPK CENPL CENPN CENPO CENPP CENPQ CENPS CENPS-CORT CENPT CENPU
CENPW CEP104 CEP120 CEP126 CEP131 CEP135 CEP152 CEP162 CEP164 CEP170 CEP170B CEP192 CEP20 CEP250 CEP290 CEP295 CEP295NL CEP350 CEP41 CEP43 CEP44 CEP57 CEP63 CEP68 CEP70
CEP76 CEP83 CEP85 CEP85L CEP89 CEP95 CEPT1 CERCAM CERK CERS1 CERS4 CERS5 CERS6 CES2 CES3 CFAP107 CFAP119 CFAP161 CFAP184 CFAP20 CFAP20DC CFAP210 CFAP221 CFAP251 CFAP276
CFAP298 CFAP298-TCP10L CFAP299 CFAP36 CFAP410 CFAP418 CFAP44 CFAP45 CFAP53 CFAP57 CFAP58 CFAP61 CFAP65 CFAP68 CFAP69 CFAP70 CFAP73 CFAP74 CFAP97D1 CFAP99 CFD CFDP1 CFH CFL1 CFL2
CFP CGB1 CGGBP1 CGREF1 CHAC1 CHAC2 CHAF1A CHAMP1 CHCHD1 CHCHD10 CHCHD2 CHCHD3 CHCHD4 CHCHD5 CHCHD6 CHCHD7 CHCT1 CHD1 CHD1L CHD2 CHD4 CHD8 CHD9 CHDH CHEK1
CHERP CHFR CHGA CHI3L1 CHI3L2 CHIC2 CHID1 CHIT1 CHKA CHL1 CHLSN CHML CHMP1A CHMP1B CHMP2A CHMP2B CHMP3 CHMP4A CHMP4B CHMP4C CHMP5 CHMP6 CHMP7 CHN2 CHP1
CHPF CHPF2 CHPT1 CHRAC1 CHRD CHRM1 CHRM4 CHRNA4 CHRNA5 CHRNB1 CHRNE CHST1 CHST11 CHST12 CHST2 CHST3 CHST4 CHSY1 CHTF18 CHTF8 CHTOP CHURC1 CHURC1-FNTB CIAO1 CIAO2A
CIAO2B CIAO3 CIAPIN1 CIART CIB2 CIB4 CIC CILK1 CILP CIMAP2 CIMAP3 CIMIP1 CIMIP5 CINP CIP2A CIPC CIRBP CIRSR CISD1 CISD2 CISD3 CISH CIT CITED2 CITED4
CIZ1 CKAP2L CKAP4 CKAP5 CKB CKLF CKLF-CMTM1 CKMT2 CKS1B CKS2 CLASP1 CLASRP CLCA2 CLCC1 CLCF1 CLCN2 CLCN3 CLCN4 CLCN6 CLCNKA CLDN1 CLDN12 CLDN16 CLDN2 CLDN22
CLDN23 CLDN24 CLDN25 CLDN3 CLDN4 CLDN6 CLDN7 CLDN8 CLDND1 CLEC16A CLEC19A CLEC2D CLEC4M CLHC1 CLIC1 CLIC2 CLIC3 CLIC4 CLINT1 CLIP1 CLIP2 CLIP4 CLK1 CLK2 CLK3
CLK4 CLMB CLMN CLMP CLN3 CLN6 CLN8 CLNK CLNS1A CLOCK CLP1 CLPB CLPSL1 CLPTM1 CLPTM1L CLPX CLSTN1 CLSTN2 CLSTN3 CLTA CLTB CLTC CLTCL1 CLU CLUH
CLUL1 CLVS1 CLYBL CMBL CMC1 CMIP CMPK2 CMSS1 CMTM3 CMTR1 CMTR2 CNBD2 CNBP CNDP2 CNEP1R1 CNFN CNGA1 CNGA3 CNGA4 CNGB1 CNIH1 CNIH2 CNIH3 CNN1 CNN2
CNNM2 CNNM3 CNOT1 CNOT10 CNOT11 CNOT12 CNOT2 CNOT4 CNOT6 CNOT6L CNOT8 CNOT9 CNP CNPPD1 CNPY2 CNPY3 CNPY4 CNST CNTD1 CNTNAP1 CNTRL COA1 COA3 COA4 COA5
COA6 COA7 COA8 COASY COBL COBLL1 COCH COG1 COG2 COG3 COG4 COG7 COG8 COL12A1 COL18A1 COL20A1 COL22A1 COL4A2 COL6A5 COL7A1 COL9A2 COL9A3 COLEC11 COLGALT1 COLGALT2
COLQ COMMD1 COMMD2 COMMD3 COMMD3-BMI1 COMMD4 COMMD6 COMMD7 COMMD9 COMT COMTD1 COP1 COPA COPB1 COPB2 COPE COPG1 COPG2 COPS2 COPS4 COPS5 COPS6 COPS7A COPS7B COPS8
COPS9 COPZ1 COQ10A COQ10B COQ3 COQ4 COQ5 COQ6 COQ7 COQ8A COQ8B COQ9 CORO1A CORO1B CORO1C CORO2A CORO2B CORO6 CORO7 CORO7-PAM16 COTL1 COX10 COX11 COX14 COX15
COX16 COX17 COX18 COX19 COX20 COX4I1 COX5A COX5B COX6A1 COX6B1 COX6C COX7A2L COX7B COX7C COX8A COXFA4 COXFA4L2 COXFA4L3 CPA2 CPA3 CPA4 CPA5 CPAP CPB1 CPD
CPEB1 CPEB2 CPEB3 CPEB4 CPED1 CPLANE2 CPN2 CPNE1 CPNE2 CPNE4 CPNE5 CPNE6 CPNE7 CPPED1 CPS1 CPSF1 CPSF2 CPSF3 CPSF4 CPSF6 CPSF7 CPT1A CPT1C CPT2 CPTP
CPVL CRABP2 CRACR2B CRADD CRAMP1 CRAT CRB2 CRBN CRCP CREB1 CREB3 CREB3L1 CREB3L3 CREB3L4 CREBBP CREBL2 CREBRF CREBZF CREG1 CRELD1 CRELD2 CREM CRIP2 CRIPAK CRISP3
CRK CRKL CRLF1 CRLF3 CRLS1 CRNKL1 CROT CRPPA CRTC1 CRTC2 CRTC3 CRY1 CRY2 CRYBA1 CRYBA2 CRYBB1 CRYBB3 CRYBG1 CRYGA CRYM CRYZ CRYZL1 CS CSAD CSAG1
CSDC2 CSDE1 CSF1 CSF1R CSF2 CSF3 CSF3R CSGALNACT1 CSGALNACT2 CSK CSKMT CSMD3 CSNK1A1 CSNK1D CSNK1E CSNK1G1 CSNK1G2 CSNK1G3 CSNK2A1 CSNK2B CSPG5 CSPP1 CSRNP1 CSRNP2 CSRP1
CST3 CST4 CST5 CSTA CSTF1 CSTF2 CSTF2T CSTF3 CSTPP1 CT45A1 CT45A10 CT55 CT62 CTBP2 CTCF CTCFL CTDNEP1 CTDP1 CTDSP1 CTDSP2 CTDSPL CTDSPL2 CTF1 CTH CTIF
CTNNA1 CTNNA2 CTNNB1 CTNNBIP1 CTNNBL1 CTNND1 CTNND2 CTNS CTPS1 CTR9 CTRB1 CTRC CTSA CTSB CTSC CTSD CTSL CTSZ CTTN CTTNBP2 CTTNBP2NL CTU1 CTU2 CTXN1 CUBN
CUEDC1 CUEDC2 CUL2 CUL3 CUL4A CUL4B CUL5 CUL7 CUL9 CUTA CUTC CUX1 CWC15 CWC25 CWC27 CX3CL1 CXCL11 CXCL12 CXCL13 CXCL17 CXCL3 CXCL8 CXCL9 CXCR4 CXorf58
CXXC1 CXXC4 CXXC5 CYB561 CYB561A3 CYB561D1 CYB5A CYB5B CYB5D1 CYB5D2 CYB5R4 CYB5R5 CYBA CYBRD1 CYC1 CYCS CYFIP1 CYFIP2 CYGB CYLD CYP11A1 CYP17A1 CYP19A1 CYP1A1 CYP20A1
CYP24A1 CYP26A1 CYP2E1 CYP2F1 CYP2R1 CYP2S1 CYP2U1 CYP3A43 CYP46A1 CYP4B1 CYP4F11 CYP4F3 CYP4F8 CYP4V2 CYREN CYRIB CYSRT1 CYTH1 CYTH2 CYTH3 CYTIP CYTL1 CZIB D2HGDH DAAM1
DAAM2 DAB1 DAB2 DAB2IP DACT2 DACT3 DAD1 DAGLA DAGLB DALRD3 DAND5 DAO DAP DAP3 DAPK2 DAPP1 DARS2 DAXX DAZAP1 DAZAP2 DBF4 DBF4B DBI DBN1 DBNL
DBP DBR1 DBX1 DCAF11 DCAF12 DCAF13 DCAF15 DCAF16 DCAF17 DCAF4 DCAF5 DCAF6 DCAF7 DCAF8 DCAKD DCK DCLK2 DCLRE1A DCLRE1B DCLRE1C DCP1A DCP1B DCP2 DCPH1 DCSTAMP
DCTN1 DCTN5 DCTN6 DCTPP1 DCUN1D2 DCUN1D3 DCUN1D4 DCUN1D5 DCXR DDA1 DDAH1 DDAH2 DDB1 DDB2 DDHD1 DDHD2 DDI2 DDIAS DDIT3 DDIT4 DDOST DDR1 DDX1 DDX18 DDX19A
DDX19B DDX21 DDX23 DDX24 DDX27 DDX31 DDX39A DDX39B DDX3X DDX41 DDX42 DDX46 DDX47 DDX49 DDX5 DDX50 DDX51 DDX54 DDX55 DDX56 DDX59 DDX6 DDX60L DEAF1 DECR1
DECR2 DEDD DEDD2 DEF6 DEFB123 DEK DELE1 DENND1B DENND2A DENND2B DENND2C DENND2D DENND3 DENND4A DENND4B DENND4C DENND5A DENND6B DENR DEPDC1 DEPDC1B DEPDC4 DEPDC5 DEPDC7 DEPP1
DEPTOR DERL1 DERL2 DERL3 DERPC DESI1 DESI2 DEXI DFFA DGAT1 DGCR2 DGCR8 DGKA DGKD DGKQ DGKZ DGLUCY DGUOK DHCR24 DHCR7 DHDDS DHDH DHFR2 DHODH DHPS
DHRS11 DHRS13 DHRS2 DHRS3 DHRS4 DHRS7B DHRS9 DHRSX DHTKD1 DHX16 DHX29 DHX30 DHX32 DHX33 DHX34 DHX35 DHX36 DHX57 DHX8 DIABLO DIAPH1 DIAPH3 DICER1 DIDO1 DIMT1
DIO1 DIO2 DIP2A DIP2B DIP2C DIPK1A DIPK2A DIS3 DIS3L2 DISC1 DISP3 DIXDC1 DKK1 DKKL1 DLAT DLC1 DLD DLEU1 DLG2 DLG3 DLG4 DLG5 DLGAP3 DLGAP4 DLGAP5
DLL1 DLL4 DLST DLX1 DLX2 DLX3 DMAC2 DMAC2L DMAP1 DMBT1 DMBX1 DMC1 DMGDH DMPK DMRTC2 DMTF1 DMTN DMWD DMXL1 DMXL2 DNA2 DNAAF1 DNAAF10 DNAAF11 DNAAF19
DNAAF3 DNAAF5 DNAAF6 DNAAF8 DNAAF9 DNAH11 DNAH12 DNAH14 DNAH17 DNAH2 DNAH3 DNAH5 DNAH7 DNAH9 DNAI1 DNAI4 DNAI7 DNAJA1 DNAJA2 DNAJA3 DNAJA4 DNAJB1 DNAJB11 DNAJB12 DNAJB14
DNAJB2 DNAJB4 DNAJB5 DNAJB6 DNAJB9 DNAJC1 DNAJC10 DNAJC11 DNAJC13 DNAJC14 DNAJC15 DNAJC16 DNAJC17 DNAJC18 DNAJC19 DNAJC2 DNAJC22 DNAJC24 DNAJC25 DNAJC25-GNG10 DNAJC27 DNAJC28 DNAJC3 DNAJC30 DNAJC4
DNAJC5 DNAJC5B DNAJC6 DNAJC7 DNAL1 DNASE1 DNASE1L1 DNASE1L3 DNASE2 DNASE2B DNHD1 DNLZ DNM1 DNM1L DNM2 DNMT1 DNMT3A DNMT3B DNPEP DNPH1 DNTTIP1 DNTTIP2 DOC2A DOCK11 DOCK4
DOCK7 DOCK8 DOCK9 DOHH DOK1 DOK2 DOK7 DOLK DOLPP1 DONSON DOP1A DOP1B DOT1L DPAGT1 DPCD DPEP2 DPF1 DPF3 DPH1 DPH2 DPH3 DPH5 DPH6 DPH7 DPM1
DPM2 DPM3 DPP3 DPP8 DPP9 DPY19L3 DPY19L4 DPYSL2 DPYSL5 DR1 DRAM1 DRAM2 DRAP1 DRAXIN DRC10 DRC11L DRC12 DRC3 DRC8 DRC9 DRG1 DRG2 DROSHA DSC2 DSCAML1
DSCC1 DSCR4 DSCR8 DSE DSG2 DSN1 DST DSTN DSTYK DTD1 DTD2 DTL DTNA DTNB DTNBP1 DTWD1 DTWD2 DTX2 DTYMK DUOX2 DUS1L DUS3L DUSP1 DUSP10 DUSP11
DUSP12 DUSP13B DUSP16 DUSP18 DUSP19 DUSP23 DUSP3 DUSP4 DUSP5 DUSP6 DUSP8 DUSP9 DUT DVL1 DVL2 DVL3 DXO DYM DYNC1I2 DYNC2H1 DYNC2I1 DYNC2I2 DYNLL1 DYNLRB1 DYNLRB2
DYNLT1 DYNLT2 DYNLT2B DYNLT3 DYNLT4 DYRK1A DYRK1B DYRK2 DYRK3 DYRK4 DYSF DZANK1 DZIP3 E2F1 E2F2 E2F3 E2F4 E2F6 E2F7 E2F8 E4F1 EARS2 EBAG9 EBF4 EBI3
EBLN2 EBNA1BP2 EBP ECD ECE1 ECE2 ECH1 ECI1 ECI2 ECM1 ECSIT ECT2 EDC3 EDC4 EDEM1 EDEM2 EDEM3 EDF1 EDN1 EDN2 EDN3 EEA1 EED EEF1A1 EEF1AKMT2
EEF1AKMT4 EEF1AKMT4-ECE2 EEF1B2 EEF1D EEF1E1 EEF1E1-BLOC1S5 EEF1G EEF2 EEF2K EEFSEC EEIG1 EEIG2 EEPD1 EFCAB11 EFCAB12 EFCAB13 EFCAB14 EFCAB7 EFCAB8 EFEMP2 EFHB EFHC1 EFHC2 EFHD1 EFHD2
EFNA1 EFNA3 EFNA4 EFNA5 EFNB2 EFNB3 EFR3A EFR3B EFTUD2 EGF EGFR EGLN1 EGLN2 EGLN3 EGR1 EGR2 EHBP1 EHBP1L1 EHD1 EHD2 EHD4 EHF EHHADH EHMT1 EI24
EID1 EID2 EIF1 EIF1AD EIF1B EIF2A EIF2AK1 EIF2AK3 EIF2AK4 EIF2B1 EIF2B2 EIF2B3 EIF2B4 EIF2B5 EIF2D EIF2S1 EIF2S3 EIF3A EIF3B EIF3D EIF3F EIF3G EIF3H EIF3I EIF3J
EIF3K EIF3M EIF4A2 EIF4A3 EIF4B EIF4E1B EIF4E2 EIF4EBP3 EIF4ENIF1 EIF4G2 EIF4G3 EIF4H EIF5A2 EIF5B EIF6 EIPR1 ELAC1 ELAC2 ELANE ELAPOR1 ELAVL1 ELAVL2 ELAVL3 ELF1 ELF2
ELF3 ELF5 ELFN1 ELFN2 ELK1 ELK4 ELL ELL2 ELMO1 ELMO3 ELMOD2 ELMOD3 ELN ELOB ELOC ELOF1 ELOVL1 ELOVL4 ELOVL6 ELOVL7 ELP1 ELP2 ELP3 ELP4 ELP5
ELP6 EMC1 EMC10 EMC3 EMC4 EMC6 EMC7 EMC8 EMC9 EMD EME1 EME2 EMG1 EML2 EML3 EML4 EML6 EMP1 EMP2 EMP3 EMSY EMX1 ENAH ENC1 ENDOG
ENDOU ENDOV ENGASE ENO1 ENO3 ENOPH1 ENOSF1 ENOX2 ENPP3 ENPP4 ENPP5 ENSA ENTPD1 ENTPD2 ENTPD5 ENTPD6 ENTPD7 ENTPD8 ENTR1 ENTREP1 ENTREP2 ENTREP3 ENY2 EOGT EOLA1
EP300 EP400 EP400P1 EPAS1 EPB41 EPB41L2 EPB41L4A EPB41L4B EPB41L5 EPC2 EPCAM EPDR1 EPG5 EPGN EPHA1 EPHA10 EPHA2 EPHB2 EPHB3 EPHB4 EPHB6 EPHX2 EPHX3 EPM2A EPM2AIP1
EPN1 EPN2 EPN3 EPO EPOP EPOR EPPK1 EPRS1 EPS15 EPS8 EPS8L2 ERAL1 ERBB2 ERBB3 ERBIN ERC1 ERCC1 ERCC3 ERCC5 ERCC6 ERCC6L2 ERF ERFL ERGIC1 ERGIC2
ERGIC3 ERH ERI1 ERI2 ERI3 ERICH6 ERLEC1 ERLIN1 ERLIN2 ERLN ERMAP ERMARD ERO1B ERP27 ERP29 ERP44 ERRFI1 ERVFRD-1 ERVK3-1 ERVW-1 ESAM ESCO1 ESD ESF1 ESPL1
ESPN ESPNL ESR1 ESRP1 ESRP2 ESRRA ESRRG ESS2 ESYT1 ESYT2 ETF1 ETFA ETFB ETFDH ETFRF1 ETHE1 ETNK1 ETNK2 ETS2 ETV1 ETV3 ETV4 ETV5 ETV6 EVA1B
EVC EVC2 EVI2A EVI2B EVL EVPL EWSR1 EXD1 EXD2 EXD3 EXO1 EXOC1 EXOC2 EXOC3L1 EXOC3L2 EXOC3L4 EXOC4 EXOC5 EXOC6B EXOC7 EXOSC1 EXOSC10 EXOSC3 EXOSC4 EXOSC5
EXOSC6 EXOSC7 EXOSC8 EXOSC9 EXPH5 EXT2 EXTL1 EXTL2 EXTL3 EYA1 EYA2 EYA3 EYA4 EYS EZH2 EZR F10 F11R F12 F2 F2RL1 F2RL3 F5 F7 F8
FAABTP FAAH FAAH2 FAAP20 FAAP24 FABP6 FADD FADS1 FADS3 FAF1 FAF2 FAH FAHD1 FAHD2A FAIM2 FAM107B FAM110B FAM110C FAM114A2 FAM117A FAM117B FAM120AOS FAM120B FAM131A FAM133B
FAM135A FAM135B FAM13A FAM13C FAM149B1 FAM156A FAM161B FAM162A FAM167A FAM168A FAM168B FAM169A FAM174B FAM174C FAM177A1 FAM177B FAM178B FAM181A FAM181B FAM185A FAM187A FAM193A FAM193B FAM199X FAM216A
FAM219A FAM219B FAM220A FAM222B FAM227B FAM228B FAM234A FAM234B FAM237A FAM241B FAM24B FAM32A FAM3B FAM3C FAM43A FAM47E FAM50B FAM53A FAM53C FAM76A FAM76B FAM78A FAM89B FAM8A1 FAM91A1
FAM9B FAN1 FANCA FANCB FANCC FANCD2 FANCE FANCG FANCI FANCL FANCM FANK1 FAP FAR1 FAR2 FARP2 FARS2 FARSA FASN FASTK FASTKD1 FASTKD2 FASTKD3 FASTKD4 FASTKD5
FAT1 FAT2 FAU FAXDC2 FBF1 FBH1 FBLN1 FBLN2 FBN1 FBRS FBRSL1 FBXL12 FBXL13 FBXL14 FBXL16 FBXL17 FBXL18 FBXL19 FBXL20 FBXL3 FBXL5 FBXL6 FBXL9P FBXO11 FBXO15
FBXO16 FBXO17 FBXO2 FBXO21 FBXO22 FBXO24 FBXO28 FBXO3 FBXO30 FBXO31 FBXO32 FBXO33 FBXO34 FBXO36 FBXO38 FBXO4 FBXO41 FBXO42 FBXO44 FBXO45 FBXO46 FBXO6 FBXO7 FBXO8 FBXW11
FBXW2 FBXW5 FBXW7 FBXW8 FBXW9 FCER2 FCF1 FCGR2A FCHO1 FCHO2 FCHSD2 FCRLB FDPS FDX1 FDX2 FDXACB1 FDXR FEM1A FEM1B FERMT1 FERMT2 FERMT3 FERRY3 FES FEZ2
FFAR2 FGD3 FGD4 FGD6 FGF11 FGF13 FGF14 FGF18 FGFBP2 FGFR1 FGFR4 FGFRL1 FGGY FH FHAD1 FHDC1 FHIP1B FHIT FHL2 FHL3 FIBCD1 FIBP FICD FIG4 FIGNL1
FILIP1L FIMP1 FIP1L1 FIRRM FIS1 FITM1 FITM2 FIZ1 FKBP10 FKBP11 FKBP14 FKBP15 FKBP1A FKBP1B FKBP2 FKBP3 FKBP4 FKBP7 FKBP8 FKBP9 FKSG59 FLACC1 FLAD1 FLCN FLG2
FLII FLNA FLNB FLOT1 FLOT2 FLRT3 FLT3LG FLVCR1 FLVCR2 FLYWCH1 FLYWCH2 FMC1 FMNL1 FMO1 FMO4 FMO5 FMR1 FN3K FNBP1 FNBP4 FNDC10 FNDC3A FNDC3B FNDC8 FNIP1
FNIP2 FNTA FNTB FOLR3 FOS FOSL1 FOSL2 FOXA1 FOXA2 FOXA3 FOXD1 FOXH1 FOXJ2 FOXJ3 FOXK1 FOXK2 FOXL2NB FOXM1 FOXN2 FOXO3 FOXO6 FOXP1 FOXP4 FOXQ1 FOXRED1
FOXRED2 FOXS1 FPGS FRA10AC1 FRAS1 FRAT2 FREM2 FRG1 FRK FRMD4B FRMD6 FRMD8 FRRS1 FRS2 FRS3 FRY FSAF1 FSCN1 FSCN2 FSD1 FSD1L FSHB FSIP1 FSTL3 FSTL4
FTCD FTCDNL1 FTH1 FTL FTO FTSJ3 FUBP1 FUCA1 FUCA2 FUNDC1 FUNDC2 FUS FUT3 FUT4 FUT8 FUT9 FUZ FXN FXR1 FXYD3 FXYD5 FYRD1 FYTTD1 FZD1 FZD4
FZD5 FZD8 FZR1 G0S2 G2E3 G3BP1 G3BP2 G6PC3 G6PD GAA GABARAP GABARAPL1 GABBR1 GABBR2 GABPA GABPB1 GABPB2 GAD1 GADD45A GADD45B GADD45G GADD45GIP1 GAK GAL3ST1 GAL3ST2
GAL3ST4 GALC GALE GALK1 GALK2 GALNT1 GALNT10 GALNT11 GALNT12 GALNT14 GALNT18 GALNT4 GALNT6 GALNTL5 GALP GALT GAMT GAN GANC GAPDH GAPDHS GAPVD1 GAR1 GAREM2 GARIN5A
GARNL3 GARRE1 GARS1 GART GAS2 GAS2L1 GAS6 GASK1B GATA1 GATA2 GATA3 GATA4 GATA6 GATAD1 GATAD2A GATAD2B GATB GATC GATD3B GATM GBA1 GBA2 GBF1 GBGT1 GBX1
GCA GCAT GCC1 GCC2 GCFC2 GCGR GCH1 GCHFR GCLC GCLM GCN1 GCNT2 GCNT3 GCSAM GCSAML GCSH GDAP1 GDAP1L1 GDAP2 GDE1 GDF1 GDF15 GDF2 GDF5 GDF9
GDI1 GDI2 GDPD1 GDPD4 GDPD5 GDPGP1 GEMIN2 GEMIN4 GEMIN5 GEMIN6 GEMIN7 GEMIN8 GET1 GET3 GET4 GFAP GFER GFI1B GFM1 GFM2 GFOD1 GFPT1 GFPT2 GFRA3 GFRA4
GFUS GFY GGA1 GGA2 GGA3 GGACT GGCT GGCX GGH GGNBP2 GGT1 GGT6 GGT7 GHITM GHRL GID4 GID8 GIGYF2 GIN1 GINM1 GINS1 GINS2 GINS3 GINS4 GIPC1
GIPC2 GIPR GIT1 GIT2 GJB1 GJB4 GK GK5 GLB1 GLB1L GLCCI1 GLE1 GLG1 GLI1 GLI3 GLI4 GLIPR2 GLIS2 GLMN GLO1 GLOD4 GLOD5 GLRA1 GLRX GLRX3
GLS2 GLT8D1 GLT8D2 GLTP GLTPD2 GLUD1 GLUL GLYATL2 GLYR1 GM2A GMCL1 GMDS GMEB1 GMEB2 GMFB GMFG GML GMNN GMPPA GMPPB GMPR GMPS GNA11 GNA12 GNA13
GNAI2 GNAI3 GNAL GNAS GNAT1 GNAT2 GNAZ GNB1 GNB1L GNB2 GNE GNG3 GNG5 GNG7 GNL1 GNL3 GNPAT GNPNAT1 GNPTG GNRH2 GNS GOLGA1 GOLGA2 GOLGA3 GOLGA4
GOLGA5 GOLGA6L2 GOLGA7B GOLGA8B GOLGB1 GOLIM4 GOLM1 GOLM2 GOLPH3 GOLT1A GOLT1B GON7 GORAB GORASP1 GORASP2 GOSR1 GOSR2 GOT1 GOT2 GP1BB GP2 GP6 GPAA1 GPALPP1 GPANK1
